Relations of Homo sapiens LTC4S in MSigDB transcription factor motif sets, through Pathway Commons

LTC4S has its expression controlled by ETS2; SPI1; STAT6; TCF3.